Organism: Homo sapiens
Source: DisGeNET, all sources
Class: Neoplastic Process

Score 0.1 to 0.3 (7):
- CDKN2A (cyclin dependent kinase inhibitor 2A)
- EGFR (epidermal growth factor receptor)
- MET (MET proto-oncogene, receptor tyrosine kinase)
- TP53 (tumor protein p53)
- BAP1 (BRCA1 associated deubiquitinase 1)
- MSLN (mesothelin)
- CD274 (CD274 molecule)

Score below 0.1, mostly text-mined (414):
MDM2, MTAP, PIK3CA, PIK3CB, PIK3CD, PIK3CG, SPP1, H3P10, CALB2, YAP1, SMUG1, CD44, DPP4, EFEMP1, VEGFA, PDPN, AKT1, AQP1, ASS1, BCL2, ESR2, HGF, MMP9, TYMS, CXCR4,
MINDY4, MIR34B, BIRC3, CTLA4, EPHA2, MTOR, GLI1, IFNA1, IFNA13, MMP14, NF2, REN, SP1, TNF, VIM, WT1, SOCS1, RASSF1, GDE1, MIR126, MIR193A, NAT2, ACACA, PARP1, ALDH1A3,
ALK, BIRC2, XIAP, BST1, CASP9, CD74, CDK1, CDK4, CDKN1B, CDKN2B, EGF, EPHB2, F2R, FGFR1, FGFR2, FOLR1, GSTM1, IFNA2, IFNB1, IGF1, IL6, KDR, KRT19, LAG3, STMN1,
EPCAM, MCAM, MST1, MUC1, PAEP, PDGFRB, MAPK1, MAPK13, PTGS2, CXCL12, SSAV1, STAT1, STAT3, THY1, CUL4A, NR1I2, BMS1, SETDB1, NDC80, PROCR, TUSC2, KDM6B, CLDN15, FOXP3, SLC52A2,
PWAR1, MIR145, MIR21, MIR31, ACTG2, ADA, ADAM10, ADM, ALB, ALCAM, ALPI, ALPP, BIN1, ANGPT1, BIRC5, APRT, BMAL1, ARSA, ATIC, BBS1, BDNF, BRAF, C1QBP, CASP3, CASP8,
CAV1, CD4, CD27, CD28, CD38, CD47, CD70, CDH2, CDK7, CEACAM5, CEBPB, CHRNA4, CLIC1, CLTA, CMA1, COL1A2, COX8A, CP, CLDN4, CLDN3, CPOX, HAPLN1, CSF1R, CTAG1B, CTNNB1,
CYP1A1, DDB2, DECR1, DHFR, DNMT1, ATN1, EFNA1, EFNB2, EMX2, ERBB2, EZH2, F3, FECH, FEN1, FGFR4, FOXO3, FOLR2, FUS, GART, GHRH, GHRHR, GSTM2, GUCY2D, HIF1A, HMGB1,
DNAJA1, HSP90AA1, HTC2, TNC, IAPP, ICAM1, IFN1@, IFNA17, IGFBP4, IL2RA, CXCL8, IL18, IDO1, CXCL10, ISG20, ITGA7, EIF6, JUN, KCNMA1, KIF11, KRAS, L1CAM, LBR, LMNA, MAD2L1,
CD46, MDK, MFAP1, MGMT, MMP2, MMP7, MST1R, MT1A, MT1B, MT1E, MT1F, MT1G, MT1H, MT1JP, MT1M, MT1L, MT1X, MT2A, MT-CO2, MTNR1A, MTNR1B, MYC, MYO1A, NAGLU, YBX1,
ROR1, ROR2, NTS, OSM, PEBP1, PAPPA, PRKN, PDCD1, PDGFRA, PFKFB3, PLAT, PLK1, PLXNA1, POMC, SRGN, PRKAA1, PRKAA2, PRKAB1, MAPK3, MAPK7, PTPRC, PVT1, RAD23B, RARB, RELA,
RET, ROS1, RRM1, S100A11, S100B, SCN7A, CCL2, SFRP4, SFRP5, SIM2, SLC16A1, SMARCA2, SMARCB1, SMO, SOD2, SRC, SST, SSTR4, ST14, AURKA, SYT1, TAFAZZIN, TBXAS1, ZEB1, TERT,
TGM2, THBD, THBS1, NKX2-1, TM7SF2, TPI1, CRISP2, TSHR, TTF1, TWIST1, KDM6A, WEE1, WNT2, WNT7A, XRCC1, ZIC1, USP7, ARHGEF5, CCDC6, SLC25A16, FOSL1, MIA, EPX, FZD4, CUL1,
DENR, PEA15, TNFSF10, CFLAR, ALDH1A2, SPHK1, TIMELESS, MBD2, SOCS3, CLIC3, MTA1, SLC16A4, SLC16A3, DCLK1, MTA2, COX5A, ABCG2, KIF23, CLOCK, HDAC9, ABCC5, RAD50, RAMP2, RAMP3, TNIP1,
FST, SEMA3C, CIB1, HPSE, IL24, PKP3, WIF1, PARK7, PUF60, NLRP1, MMRN1, SMG1, PPRC1, USP22, PPP1R15A, EID1, CLIC4, HAVCR1, PDCD4, MCAT, MCTS1, SETD2, NOX4, EGFL7, NBAS,
ALG1, SPHK2, DPP10, GAS5, GORASP1, RTN4R, WNK1, FTO, FSD1, BIRC7, MUL1, SEMA6D, PPP1R2C, KAZALD1, RASSF5, FSD1L, MAGT1, SPZ1, MYO18B, HAVCR2, DCLK3, MTDH, DNER, MUC16, CDCA5,
SLC46A1, CACUL1, CBLL2, TMPRSS6, PRSS55, FOXK1, CTAG1A, DDX51, ABCB5, MIRLET7C, MIR137, MIR15A, MIR17, MIR192, MIR197, MIR20A, MIR200C, MIR215, MIR223, MIR23A, MIR27A, MIR29C, MIR30D, MIR30E, MIR32,
MIR34A, MIR99A, MIR379, MIR494, MIR497, MT1IP, MIR625, MIR652, CCR2, MIR2053, MIR1281, MIR3665, MTCO2P12, LOC110806263

Disease: Malignant Pleural Mesothelioma
UMLS: C0812413
